# ANAZOLENE

Organism: Homo sapiens
Source: Probes & Drugs

Targets (4):
- KMT2A (lysine methyltransferase 2A): biochemical pActivity 5.0
- MEN1 (menin 1): biochemical pActivity 5.0
- RORC (RAR related orphan receptor C): biochemical pActivity 4.8
- THRB (thyroid hormone receptor beta): biochemical pActivity 4.7
